Pathway: fosinopril pharmacokinetics pathway
Species: Homo sapiens
Database: Rat Genome Database Pathway Ontology annotations
Description: The pathway of processing - absorption, distribution, metabolism or elimination - of fosinopril, an ACE inhibitor. Genetic variations can result in changes in the availability of the drug.
Identifier: PW:0002023
Parent terms: is a fosinopril drug pathway
Evidence codes: EXP inferred from experiment

Genes annotated directly (1):
- ACE (angiotensin I converting enzyme): EXP from SMPDB
